Organism: Homo sapiens
Source: ChEA3 tissue library, other lower GI
Content: genes co-expressed with the factor in samples of this tissue

Co-expressed genes (300):
SCRN1, KIRREL1, GLI2, SLC41A1, HEG1, C1orf198, SGCE, ARHGAP23, GATAD2B, SLC16A2, FBXL7, TPM4, CLMP, RBFOX2, KLHL29, VCL, AKAP12, PTGFRN, CALU, DIP2C, WASF3, BNC2, EML1, SH3PXD2A, PXDN,
EPB41L1, RECK, BACE1, AMOTL2, SPIRE1, CDK2AP1, FSTL1, AFAP1, FKBP9, MPZL1, PCDHGB5, UBQLN2, AJUBA, OLFML2A, SKI, ASAP1, FILIP1L, LAMC1, THBS2, KIF3C, ZFHX4, PARVA, NID2, MTSS2, ADARB1,
FADS1, MRAS, FOXJ2, COL5A1, SLC2A10, MRC2, DSEL, CCNI, TENM3, COL14A1, C14orf132, BICC1, RAB23, TIMP2, DKK3, LATS2, PHF21A, NUAK1, MMP2, TRAM2, FRMD6, MFAP4, TMEM47, NTF4, PDGFC,
ARHGAP24, ACVR1, PTPN21, MTMR2, SHANK1, MAP1B, VAT1L, COL5A2, PANX1, UBE2R2, XPOT, MXRA5, CDK15, DYM, PDGFD, LOX, WNK1, SYT11, JCAD, POGLUT2, ANTXR1, CAVIN1, DDR2, NDST1, CD109,
ROR1, TAB2, TEAD1, SPRED2, SHROOM2, AKT3, CACNA1C, KLF7, TTC28, MYH10, JAM3, EHD3, LOXL2, ROBO1, PCDHGB7, GNA12, ANGPTL2, DPY19L2P5, DUSP7, ZNF469, DPYSL2, FIGN, MAML2, MID2, GLIS2,
SERTAD2, KIF26B, CTIF, NFIX, MMP14, FAM168B, ARCN1, WWTR1, BMERB1, ADGRA2, RAI14, PCDHGA2, ATP8B2, PBX1, DRP2, PDZRN3, LRP1, BAG2, MSRB3, PLSCR4, S1PR3, SAP130, RND3, IARS1, FYCO1,
ARHGAP31, CRTC3, SEPTIN11, ARHGEF10, TRERF1, SH3BP4, GSK3B, KLF11, TMEM185B, SRPX2, ATP2B4, CAMSAP1, ZMIZ1, CNN3, ABL1, CDK14, WWC3, SENP1, PCDHGB2, FBLN5, ARHGAP6, DUSP10, GDF1, FAM171B, MSN,
DGKI, PCDHGA7, NIPAL4, CSNK2A2, ALDH1L2, KCTD7, PCDHGA3, DCLK2, TGFBI, UBE4B, PCDHGA11, ADAMTS2, PCDHGA4, PRELP, FBN1, AXL, GOLGA7, TNFRSF21, EXT1, PRKCA, PBX3, SLIT2, APBA1, KDELR3, ZNF281,
MAP1LC3B, KCTD10, CDH2, CYP2F2P, AC008522.1, ULBP2, GARS1, NXPH4, ZFP36L1, SLC6A9, SYPL2, AC012065.5, CDC42EP3, PPP2R3A, PEAR1, STS, PCDHGB1, RP11-730A19.9, FAM43A, SSC5D, GPNMB, TCAF1P1, FGFR1, STX2, OCRL,
MTCL1, PXK, HS3ST3A1, NID1, LRCH2, SULF1, PCDHGA12, PRNP, DOCK11, CDH13, PALM2AKAP2, NAV1, EVC, STXBP1, L1CAM, EDA2R, IRX2, TNS1, COL6A1, PPM1AP1, IRAG1, IRS1, DAG1, ARHGEF40, TP53BP2,
BGN, ATMIN, MAP4, SCN8A, MKX, PRRX1, CACNA1H, ZBTB4, GPR176, MBNL2, FERMT2, ZMAT3, RANBP9, TXNRD1, RP11-589M4.4, DLX2, SYNC, ASNS, MTCL2, KLHL10, HTR1B, RUSC2, RASA3, MSANTD3, CRTAP,
FZD4, LTBP2, F2R, CBL, RP11-989E6.13, BCL9L, ADAM19, ADNP2, VAX2, COL1A1, KLF10, SLC49A4, CLIP3, BMPR2, CAP2, CAND2, PDGFRB, CDC42BPA, RP11-195F19.29, LPAR1, DIPK1A, ZCCHC14, TTYH3, UBAP2L, NIBAN1

Transcription factor: GLI3 (GLI family zinc finger 3)
